Organism: Homo sapiens
Source: DSigDB
Evidence: PubChem bioassay activity

Targets (1):
- AR (androgen receptor): AR Potency (uM) 26.6032 uM

Compound: Doxercalciferol
